Curated gene-disease associations, Comparative Toxicogenomics Database
Organism: Homo sapiens

Bruton type agammaglobulinemia: BTK (PMID 41033468)
Budd-Chiari Syndrome: F5 (OMIM 600880); JAK2 (PMID 16762626, 19293426)
Bulbar Palsy, Progressive: SLC52A3 (OMIM 211500)
Bulbospinal neuronopathy, X-linked recessive: AR (OMIM 313200)
Burn-Mckeown syndrome: TXNL4A (OMIM 608572)
Buruli Ulcer: SLC11A1 (OMIM 610446)
Buschke-Ollendorff syndrome: LEMD3 (OMIM 166700)
Butyrylcholinesterase deficiency: BCHE (PMID 12881446, 16788378, 18075469, 25054547, 9110359)
C SYNDROME: CD96 (PMID 17847009)
C1q DEFICIENCY 1: C1QA (OMIM 613652)
C3 GLOMERULOPATHY 3: CFHR5 (OMIM 614809)
C9 Deficiency: C9 (OMIM 613825)
CADASIL: HTRA1 (OMIM 616779); NOTCH3 (OMIM 125310)
CANDIDIASIS, FAMILIAL, 6: IL17F (OMIM 613956)
CANDIDIASIS, FAMILIAL, 8: TRAF3IP2 (OMIM 615527)
CANDIDIASIS, FAMILIAL, 9: IL17RC (OMIM 616445)
CAPILLARY MALFORMATIONS, CONGENITAL: GNAQ (OMIM 163000)
CAPOS syndrome: ATP1A3 (OMIM 601338)
CARBONIC ANHYDRASE VA DEFICIENCY, HYPERAMMONEMIA DUE TO: CA5A (OMIM 615751)
CARDIAC ARRHYTHMIA SYNDROME, WITH OR WITHOUT SKELETAL MUSCLE WEAKNESS: TRDN (OMIM 615441)
CARDIAC CONDUCTION DISEASE WITH OR WITHOUT CARDIOMYOPATHY 1: TNNI3K (OMIM 616117)
CARDIOMYOPATHY, DILATED, 1HH: BAG3 (OMIM 613881)
CARDIOMYOPATHY, DILATED, 1II: CRYAB (OMIM 615184)
CARDIOMYOPATHY, DILATED, 1JJ: LAMA4 (OMIM 615235)
CARDIOMYOPATHY, DILATED, 1KK: MYPN (OMIM 615248)
CARDIOMYOPATHY, DILATED, 1NN: RAF1 (OMIM 615916)
CARDIOMYOPATHY, DILATED, 2B: GATAD1 (OMIM 614672)
CARDIOMYOPATHY, DILATED, 3B: DMD (OMIM 302045)
CARDIOMYOPATHY, DILATED, WITH HYPERGONADOTROPIC HYPOGONADISM: LMNA (OMIM 212112)
CARDIOMYOPATHY, DILATED, WITH WOOLLY HAIR, KERATODERMA, AND TOOTH AGENESIS: DSP (OMIM 615821)
CARDIOMYOPATHY, FAMILIAL HYPERTROPHIC, 12: CSRP3 (OMIM 612124)
CARDIOMYOPATHY, FAMILIAL HYPERTROPHIC, 16: MYOZ2 (OMIM 613838)
CARDIOMYOPATHY, FAMILIAL HYPERTROPHIC, 17: JPH2 (OMIM 613873)
CARDIOMYOPATHY, FAMILIAL HYPERTROPHIC, 18: PLN (OMIM 613874)
CARDIOMYOPATHY, FAMILIAL HYPERTROPHIC, 20: NEXN (OMIM 613876)
CARDIOMYOPATHY, FAMILIAL HYPERTROPHIC, 26: FLNC (OMIM 617047)
CARDIOMYOPATHY, FAMILIAL HYPERTROPHIC, 7: TNNI3 (OMIM 613690)
CATARACT 13 WITH ADULT i PHENOTYPE: GCNT2 (OMIM 116700)
CATARACT 15, MULTIPLE TYPES: MIP (OMIM 615274)
CATARACT 16, MULTIPLE TYPES: CRYAB (OMIM 613763)
